Organism: Homo sapiens
Source: Probes & Drugs

Targets (4):
- HDAC11 (histone deacetylase 11): biochemical pActivity 5.01
- HDAC3 (histone deacetylase 3): biochemical pActivity 8.04
- HDAC6 (histone deacetylase 6): biochemical pActivity 8.34
- HDAC8 (histone deacetylase 8): biochemical pActivity 8.41

Compound: TO-1187 (TFA)
